Term: Stickler syndrome
Species: Homo sapiens
Database: DISEASES (Jensen lab), knowledge channel; confidence from 1 to 5
Description: A syndrome that is characterized by a distinctive facial appearance, eye abnormalities, hearing loss, and joint problems.
Identifier: DOID:0080046
Parent terms: is a syndrome; is a connective tissue disease
Child terms with annotated genes: otospondylomegaepiphyseal dysplasia, autosomal dominant (1)

Genes annotated directly (2):
- COL9A1 (collagen type IX alpha 1 chain): confidence 5, MedlinePlus | confidence 4, UniProtKB-KW
- LOXL3 (lysyl oxidase like 3): confidence 4, UniProtKB-KW

Genes annotated directly: confidence 5, MedlinePlus (5):
COL11A1, COL11A2, COL2A1, COL9A2, COL9A3
